Organism: Homo sapiens
Source: Rat Genome Database disease ontology annotations
Evidence codes: EXP inferred from experiment; IAGP association of genotype and phenotype; IEP expression pattern; ISS sequence or structural similarity

Genes annotated directly (18):
- TRH (thyrotropin releasing hormone): EXP from CTD PMID:2845442
- TRA (T cell receptor alpha locus): EXP from CTD PMID:19412176
- CHRNA3 (cholinergic receptor nicotinic alpha 3 subunit): IAGP from ClinVar PMID:25741868
- HLA-DQB1 (major histocompatibility complex, class II, DQ beta 1): EXP from CTD PMID:20711174
- CHKB (choline kinase beta): EXP from CTD PMID:18820697 | susceptibility, IAGP PMID:18820697
- HLA-DRB1 (major histocompatibility complex, class II, DR beta 1): EXP from CTD PMID:20711174 | susceptibility, IAGP PMID:11179016
- TAC1 (tachykinin precursor 1): EXP from CTD PMID:17521418
- CTSA (cathepsin A): IAGP from ClinVar PMID:25741868
- CPT1B (carnitine palmitoyltransferase 1B): EXP from CTD PMID:18820697
- PENK (proenkephalin): EXP from CTD PMID:17521418
- HCRT (hypocretin neuropeptide precursor): IAGP PMID:10973318; IAGP PMID:11148249; IEP PMID:10973318; 1 more
- SOCS2 (suppressor of cytokine signaling 2): EXP from CTD PMID:17521418
- HLA-DPB1 (major histocompatibility complex, class II, DP beta 1): susceptibility, IAGP PMID:25574827
- RPS6KA3 (ribosomal protein S6 kinase A3): IAGP from ClinVar
- MOG (myelin oligodendrocyte glycoprotein): EXP from CTD
- CD40LG (CD40 ligand): IEP PMID:21669245
- HCRTR2 (hypocretin receptor 2): EXP from CTD PMID:17521418; ISS from MouseDO
- P2RY11 (purinergic receptor P2Y11): EXP from CTD PMID:21170044

Shown not to apply (1):
- HCRT : no association, IAGP PMID:11723284

Further genes annotated to more specific terms (6):
ATXN3, DNMT1, EIF3G, HLA-DQA1, SMC1A, NPC1

Disease: narcolepsy
A sleep disorder that involves an excessive urge to sleep at inappropriate times, such as while at work.
Identifier: DOID:8986
Synonyms: Gelineau's Syndrome; Gelineau's syndromes; Gelineau Syndrome; Narcoleptic Syndrome; Narcoleptic Syndromes; paroxysmal sleep
Parent terms: is a recurrent hypersomnia
Child terms with annotated genes: autosomal dominant cerebellar ataxia, deafness and narcolepsy (1); Cataplexy (7); Narcolepsy 1 (2); Cataplexy and Narcolepsy (2); Narcolepsy 7 (1)
